Nodule
Homo sapiens, Enrichr library DisGeNET

Set type: genes associated with a disease
Resource: https://www.disgenet.org

Genes (125):
ACTR2, ADCY6, AFP, AICDA, ALPK2, ALPP, ANGPTL1, ANGPTL2, APC, APOA1, AQP1, AR, ASRGL1, ATHS, ATN1, ATP1A1, ATRNL1, AURKA, BCL2, BGLAP, BMP2, BRAF, CA1, CACNA1D, CALCA,
CAT, CCL27, CCR2, CD44, CD68, CDH1, CDH11, CDR2, CEACAM5, CHD1L, COL1A1, COMP, CR2, CTSD, CYP11B2, CYP19A1, DPT, DSPP, EGFR, ERG, FAH, FANCA, FTCD, GCG, GDF5,
GGT1, GGT2P, GGTLC3, GGTLC4P, GGTLC5P, GIP, GNAS, HMGB1, HMGXB3, HMOX1, IFNA2, IL17A, IL17D, IL22, JAG1, KCNJ5, KIT, KRT19, KRT20, LGALS3, LGR5, LOC101060399, MAP3K4, MDK, MIR100,
MIR154, MIR200B, MIR34A, MITF, MMP1, MMP2, MMP3, MS4A1, MSTN, MT-CO2, NAPA, NAT10, NCAM1, NOTCH1, NRAS, PDLIM3, POMC, PRDX2, PROM1, PSMG2, PTGS2, RB1CC1, REN, RET, RNF43,
RUNX2, S100A1, S100B, SFRP1, SIM2, SLC5A5, SLPI, SMN1, SMN2, SNRPF, SOX9, SPARC, SPINK1, SPP1, TGFB1, TIE1, TLR2, TLR4, TNC, TP53, TSHR, VCAN, VEGFA, VIM, ZNF384
